GO term: cellular response to L-ascorbic acid
Species: Mus musculus
Database: Gene Ontology annotations
Description: Any process that results in a change in state or activity of a cell (in terms of movement, secretion, enzyme production, gene expression, etc.) as a result of an L-ascorbic acid (vitamin C) stimulus.
Identifier: GO:0071298
Synonyms: cellular response to L-ascorbate; cellular response to vitamin C
Parent terms: is a response to L-ascorbic acid; is a cellular response to vitamin; is a cellular response to monosaccharide stimulus
Aspect: biological process
Evidence codes: IEA electronic annotation

Genes annotated directly (1):
- Lep (leptin): involved in, IEA
